Smarcad1 (SNF2 related chromatin remodeling ATPase with DExD box 1) (part 3 of 4)
Mus musculus, TFLink, small- and large-scale evidence

Targets, continued:
Nprl2, Srm, Ddx4, Hes1, Atg4b, Nmt2, Kcnj9, Tomm7, Ubxn1, Zfp28, Lap3, Nckap5l, Aldoc, Rph3al, Eef1b2, Krt33a, Tmem161b, Mrpl58, Dmac1, Tfrc, Scube1, Adat2, Dld, Psme1, Ugt1a9,
Gar1, Adcy9, Hs3st3a1, Naf1, Dusp23, Smarca5, Pfdn4, Pts, Zhx2, Tspo, Lrrk1, Plaat1, Flvcr2, Aldh1a2, Tst, Ccdc97, B3galt2, Ctnnb1, Kat14, G2e3, Ppfibp1, Slc8b1, Gtf3c4, Tiam1, Rab5b,
Pate11, Chn2, Ccdc171, P2rx7, Aqp5, Tns3, Cox17, Efr3b, Exoc8, Kif20a, Btd, Bmpr2, Pdcd6ip, Cited4, Nme9, Gnb1l, Ccdc39, Lrrc40, Htr1f, Eif3i, Rad9b, Rictor, Gng11, Rab37, Gtpbp1,
Atn1, Cfap36, Trpm1, Tmem275, Gm2974, Inafm2, Lyset, Snip1, Clic4, Rbp7, Kif3a, Zfp1006, Slc43a2, Penk, Sema6d, Ighv8-2, Mrpl52, Sri, Slc9b1, Mrpl30, Zfp174, Snrnp48, Ccdc68, Tm4sf20, Fbxo3,
Tgm2, Asb15, Lamb2, Lrrc61, Tyro3, Lrig3, Hspa9, Gm10217, Glp2r, Rbl1, Slfn9, Gnat1, Bhlhe23, Mroh5, Fam120b, Hoatz, Hcfc1r1, Nfatc2ip, Hdac5, Phospho2, Wfdc8, Ccz1, Marchf11, Ntsr1, Ankrd33,
Zfp354a, Sync, Syt7, Fibcd1, Rgs3, Riox2, Nfu1, Ptafr, Rxfp1, Itga5, Frrs1, Abcd1, Wdr6, Gm28042, Zfp260, Cyp51, Faiml, Rab3gap2, Tppp, Cog6, Ccdc116, Sntb2, Ly6f, Cilk1, Scn4a,
Gm26965, 4933406P04Rik, Krtap19-1, Trim2, Cd4, Brinp3, Tnfrsf18, Lrrc8b, Cflar, Ccnyl1, Phospho1, Pbx4, Pop1, Cchcr1, Klhdc2, Zfp975, Otud4, Zfp719, Hoxd10, Manbal, Dnajb9, Mga, Slit3, Kifap3, Zkscan6,
Mynn, Amd1, Colq, Pot1a, Slc25a34, Pah, Api5, Gstk1, Arhgap23, Fbxo7, Surf6, Akirin1, Appl1, Eya3, Rab13, Or3a1d, Fuom, Zfp972, Zfyve1, Slc35a2, Sdad1, Sirt3, Mrps35, Cul4b, C2cd5,
Brsk2, Ces2b, 2310033P09Rik, Arhgef4, Usp54, Fign, Dusp6, Med4, Fancf, Abcb10, Purg, Klhl25, Aff1, Mmd, Zim1, Sympk, Arhgef10, Pax6, Mrpl22, Jade2, Igsf9, Rmnd5a, Acvr1b, Gm9922, Kcnc1,
Zfp677, Rwdd2b, Slc13a4, Oasl2, Gfpt1, Ndufb8, Oprk1, Zkscan2, Zcchc17, Svs6, 1700003F12Rik, Chrna4, Gm1587, Cse1l, Lamc1, Tmem74b, Rpl27, L1td1, Mgme1, Zc3h6, Ndufb2, Pet117, Gsdmd, Rbm20, Vegfb,
Slc25a23, Syt11, Fastkd1, 2610028H24Rik, Gapdh, Pgk1, Pex5l, Acoxl, Nsa2, Il21, Ric1, Cngb1, D7Ertd443e, Mapt, Cep20, Abcb9, Slc18b1, Slc75a1, Irf6, Zbtb8os, Emsy, Polr3h, Arhgap21, Dcakd, Kars1,
Acadsb, Tmod3, Erbin, Slc12a4, Mchr1, Mrc2, Amz1, Tmem62, Gmip, Aldh7a1, Akt1, Srgap1, Cep112, Gramd1b, Zfp827, Snurf, Sf3b2, Dnajc14, Tmem65, Socs1, Zfp148, Tbc1d32, Dact3, Rfx5, Slc26a6,
Dhx30, H2ac7, Ap1s2, Casd1, Rxfp2, Ap1g2, Vps45, Qrfpr, Atg7, Nsun2, Fstl1, Mtmr12, Ssh1, Mc5r, Kctd13, S100a14, Zfp69, Parp14, Lyl1, Gli2, Kif9, Them4, Krt13, Ctsh, Rbm19,
P3h1, Micos10, Stx8, Aifm1, Yjefn3, Espl1, Mrpl24, B3gnt3, Bbs1, Phlpp1, Usf1, Cep78, Anxa11, Trpc4, Smox, Nt5c3, Atpaf2, Idua, Acin1, Ciao2b, Cstf1, Dazap2, Cage1, Eps15, B3galnt2,
Traj28, Rps6kb2, Ano2, Tdrd9, Traj53, Prmt2, Casp6, Jade1, Ptdss1, Kcnk13, Il12rb2, 1700020L13Rik, Hid1, Ubac2, Gm1123, Gtpbp2, Vdac3, Trpc3, Tmem86a, Mbip, Shisa6, Slc44a1, Nat3, Virma, Gipc2,
Slc13a2, Trmt13, Cep192, Rabep1, Ibtk, Slc14a2, Ninl, Katnbl1, Vps37a, Trbv23, Fgd2, Hspa1l, Arf1, Nt5e, Rabep2, Agpat1, Tnpo1, Cpeb4, Zfp189, 5730507C01Rik, Rnpc3, Abcg8, Cd320, Rnf135, Ssbp2,
Zfp994, Rpusd3, Pbk, Ptdss2, Gm26602, Mboat1, Disp1, Ramp1, Fyttd1, Snx4, Gstm5, Carmil3, Pias1, Psmb2, Ppa1, Nhsl1, Rbm6, Gnmt, Ces2e, Gpr141, Sptb, Gatm, Mt1, Ddhd1, Por,
Tsks, Bloc1s4, Timm17a, Exoc1, Sash1, Pbx1, Disp3, Fbxo5, 2810021J22Rik, Col9a3, Sesn1, Lepr, Brinp2, Duoxa2, Batf, Castor1, Cemip2, Ppm1l, Cldn20, Atoh7, Pdia2, Prkx, Insl3, Stmn4, Smim20,
Coq2, Sephs1, Ddit4, Tsga10, Ten1, Snai3, Dnal1, Flrt2, Ptpa, Sycp3, Anp32b, Sfr1, Maged1, Nckipsd, Trpd52l3, Ly6h, Rps25, Olfml3, Dcbld1, Ivd, Gata5, Birc2, Sulf2, Nicol1, Marchf8,
Hmgcr, Adprs, Ypel3, H2-Q10, Klhdc4, Dgcr2, Cep120, Fbxo46, Psd3, Tmem87a, Glud1, Men1, Fgf3, Slc35c1, Saxo5, Ilkap, Syt8, Fam81a, Rtbdn, Comp, Kcnq1, Smagp, Asphd1, Tex14, Dynlt2b,
Tchhl1, Col11a1, 2610008E11Rik, Rab8b, Oplah, Srd5a3, Slc25a54, Niban1, Slc10a3, Dnajc30, Tpm1, Tyw5, Doc2b, Map4k4, Tfb1m, Cenpn, Vmn1r42, Col1a1, Dock4, Pnisr, C1ra, Tlcd3a, Cwc15, Uqcrq, Sema4g,
Ap4s1, Adss2, Ccdc40, Mymx, Mindy4b-ps, Spata1, Nkx2-9, Aldh1l2, Nos1, Fgf1, Kbtbd2, Metap1, Gm43552, Dnah11, Xylt2, Zfp738, St3gal3, Kmo, Relt, Sclt1, Mogat1, Chmp2a, Rock2, Helz2, Anks1b,
Mid1ip1, Nhlrc2, Arhgef17, Syn1, Faim, A730049H05Rik, Spock2, Snrpd2, Gsta3, Slc38a7, Trit1, Fam53c, Abca12, Prr14, U90926, G0s2, Eif3a, Akt1s1, Cd34, Pdzph1, Rfc3, Mrpl46, Tmem209, Sema6c, Colec10,
Swi5, Fcgbp, Nphp3, Elfn1, Pomc, Usp20, Pnn, Fam3c, Ptprf, Cttnbp2nl, Wnt2, Tuba4a, Ago3, Insm2, Qpctl, Atp6v1c1, Spata4, Tmem242, Rad23a, Top2a, Cyp4f16, Ube2k, Nectin1, Steap3, Chrne,
Rd3, Tbc1d7, Zwint, Pdcd5, Mark4, Zc4h2, Sh3d19, Prkcsh, Aatk, Rhebl1, Nipa2, Tmem256, Sh2d3c, Upk2, Snrpb, Pabpn1l, Pbx3, Iqgap1, Tbc1d16, Apoh, Tph2, Esyt1, Pcyt2, Gprc5a, Ube2d2b,
Pias2, Rsu1, Hibch, Irf7, Necab1, Snrk, Acaa1b, Gna12, Rbbp8, Whr1, Ash2l, Siral2, Nuak2, 2200002D01Rik, Tgfbr3l, Dnajb12, Camsap3, Cyp4f17, Tex54, S1pr1, Rsph3a, Zfp142, Gm37388, Caap1, Arl9,
Slc60a2a, Rtf2, Tent4b, BC048679, Rars2, Smad9, Plg, Slc68a1, Arhgef19, Strn3, Utp20, Mrps28, Ahcyl1, Banp, Zfp612, Tysnd1, Ccdc106, Pkia, Edil3, Ctnna3, Usb1, Lyrm1, Akr1b1, Prom1, Traf7,
Mrpl18, Serpina1f, Taf13, Slit2, Oxsm, Ostc, Mef2a, Trpm8, Osbpl5, Susd1, Adi1, Syf2, Hip1r, Tecta, Tial1, Chchd5, Fam162b, Frem2, Cyp2d40, Ap5s1, Lsm7, Bcl11a, Cttnbp2, Scmh1, Ring1,
Ldlr, Nnmt, Med31, Gnptg, Dap, Ddx6, Rps9, Etfb, Aven, Fsd1, Atxn2l, Ppdpf, Neu1, Ano1, Arhgef37, Gm10300, Ttc9, Mansc1, Map2k2, Nipsnap3b, Gng3, Prr30, Kalrn, Rplp2, Med27,
Ralgds, F2rl3, 4930444P10Rik, Slc6a13, Gsap, Txnl4b, Bub1b, Tmeff1, Plekhg4, Qtrt2, Trav21-dv12, Mideas, 2510039O18Rik, Zbed3, Magoh, Dipk1c, Mthfd2l, Tdpoz4, Cep57, Foxk2, Bop1, Slc5a11, Tmem41a, Cdk17, Ccar1,
Chrnb2, Itgb7, Asb2, Spint1, Mapk6, Brat1, Syne3, Ccnt2, Sf3b3, Cers2, Dnph1, Pmp22, Zfhx2, Impa2, Clk2, Vopp1, A930002H24Rik, Sbno1, Saa3, Tril, Tubb2b, Mrpl20, Cd163, Ostn, Uros,
Lrrc51, Mbd6, Il18r1, Miga2, Ferry3, Cdc27, Ip6k3, Setd1b, Parp2, Gpd1l, Daam2, Kif24, Skp2, Acp7, Zfp799, Zfp229, Nme6, Ptgs1, Zzef1, Atp5mf, Cerkl, Nr2c2, Vcf2, Igll1, Zmym1,
Lrp4, Ccm2l, Kcnab3, Cpa1, Ms4a15, Nod1, Pde10a, Wwtr1, Rnf19b, Efcab8, Plcb4, Npdc1, Dnah6, Rasgrf2, Efnb1, Birc3, Arhgef15, Pllp, Celf6, Gtpbp3, Fv1, BC025920, Abhd5, Gm10699, Ift46,
Slc29a2, Ift140, Psrc1, Snx14, Calr3, Wdr5, Slc7a7, Macroh2a1, 9130230L23Rik, Acads, Ctr9, Plekha1, Ifitm7, Dmac2, Slc26a4, Rgs9bp, Peg3, Hbs1l, Adcy7, Pls3, Tnfaip3, Tnnt3, Atp13a4, Trim66, Zbtb12,
St6gal1, Lats2, Tirap, Mrps27, Mapk8ip1, Atp6ap1, Abhd14b, Dcaf8, Rapgef5, Mfap2, Rgs5, Jak1, Snap47, Myo1f, Ensa, Art5, Mlec, Cttn, Sobp, Ecpas, Vash1, Tmem208, Soat2, Igkv20-101-2, Zfp281,
Prkg2, Iqcg, Frmd6, Zfp825, Marchf7, Swsap1, Cops4, Tsc22d2, Cpeb1, Acp3, Gpc3, Dyrk1b, Me2, Tafa3, Klhdc9, Serpinb8, Kif13a, Ppp1r15a, Zfp410, Angpt4, Cabp2, Cndp2, Ddah2, Myot, Zrsr2,
Vasp, Ankrd55, Commd3, Apoa4, Gphr, Sec22c, Prpf18, Samd9l, Phf12, Prkab1, Mrm3, Nubpl, Rnf43, Uqcrc1, Sec61g, Muc19, Tp63, Oxct1, Ubl4a, Slc38a10, Rsbn1, Hoxc13, Dnaaf11, Atxn7l2, Rmdn3,
Megf11, Art4, Dlx6, Ascl2, B9d2, 4930447C04Rik, Ago4, Pus7, Mettl16, Pex3, Mfsd2a, Apoc4, Rps6kb1, Cpa2, Zfp82, Stk32a, Sema4b, Ca2, Tnnt2, Diaph1, E030025P04Rik, Chsy1, Heatr4, Tg, Topors,
Itsn2, Rab18, Exo1, Adamts1, Dnaaf10, Smcp, Utp14a, Rassf5, Gm10563, Rarg, Fam185a, Sphk2, Mtmr14, Ins2, Eps8l2, Gabrg2, Lemd1, Zup1, Dppa3, Zfp36l3, BC051142, Papss1, Mrpl13, Tmem120b, Or5ac25,
Sgcb, Slc68a2, Hes3, Zfp280c, Tmppe, Tle3, Psmd1, Ccdc167, Kcnj12, Mims1, Srd5a2, Asph, Fignl1, Aacs, Cop1, Kctd11, Snx1, Lyrm4, Ralb, P3h2, Arhgef26, Taz, Crot, Or11g7, Ssu2,
Hspb8, Adgrb3, Krtap10-29, Casp9, Abca5, Helz, Zdhhc1, Tmprss2, 4930522L14Rik, Taf3, Hacd3, Zdhhc14, Gm10720, Gnpat, Gtf2h4, Reps1, Zfp141, Bcorl1, Pde3a, Hyal2, Zfp715, Klhl12, Stmn1, Rbmxl1, Pip4p1,
Fsip1, Prune1, Scp2, Efs, Plpp2, Ccnjl, Klf16, Isoc2a, Entpd2, Foxh1, Ppp1cc, Abcc9, Arid3b, Rnaseh2a, Rpl22, Bclaf1, Paip2, Cdk18, Atg9a, Nxpe3, Plekhf1, Sms, Rhog, Oprm1, Fuz,
Gal3st3, Actr5, Chad, Golm2, Larp7, Esco1, Tut4, Hrk, Gen1, Spsb1, Ckap2l, Alg5, Pld2, Obi1, Epx, Meis2, Asb1, Gata3, Auh, Cdc42bpb, Ces2c, Afmid, Mier2, Gpr35, Chrnd,
Nbeal1, Tzmp1, Srxn1, Map2k7, Slc35f6, Aff4, Elk3, Chdh, Gm9996, Tmub2, Mlana, Dis3l2, Hormad2, Tex19.1, Pimreg, Pik3r1, Decr2, N4bp2l2, Zfp933, Hspa1a, Ik, Mkks, Pigp, Mrps5, Nipal2,
Cdip1, Pxmp2, Chmp4c, Shfl, Rusc2, Gm5089, Dad1, Retsat, Zfp709, Nsmce1, Sppl2c, Il23r, Bace2, Dpp6, Fance, Psmd12, Lrrc4b, Prpf39, Afg3l1, Ca12, Lgals4, Nrip3, Mrpl47, Dynlt1, Extl2,
Supt6, Mamdc2, Xpo4, Cpped1, Lnx2, Ifi27l2a, Irf2bp2, Mast2, Arel1, D830039M14Rik, Hsf1, Aco2, Sys1, Cers6, Dchs1, Inpp5j, Vps51, Psma2, Sh3rf3, Eps8l1, Slc72a1, Recql4, Luc7l, Grm2, Mroh6,
Washc1, Zfp40, Cyp4f39, Dpcd, Maskbp3, Gm21981, Ube2s, Ppp1r14a, Stk11ip, Cog8, Fam216a, Ppp1r16a, Slco1a8, Mgll, Rad51ap2, Rexo1, Alkbh8, Tenm2, Mttp, Zfp57, Xpc, H3-3a, Cldn34a, Ccn2, Odr4,
Lrrc45, Arfrp1, Ifrd1, Naip1, Itga2b, Msh2, Sergef, Alad, Cep126, Trp53bp1, Adamtsl2, Kif22, Ctps1, Rap1gap, Psma1, Abcb5, Usp50, Cuedc1, Gstm2, Nck1, Gm6034, Atoh1, En1, Zranb1, Zfp329,
Gabbr2, Hacd2, Ppp1r14c, Crybg2, Or2ag17, Gramd2a, Tox4, Setbp1, Ssbp3, Cdk20, Syne4, Coro1b, Mapre1, Tac4, Mtnd5, Exog, Bltp3a, Tmem33, Ano6, Aadacl3, Hif1a, Evl, Ndufs1, Tgs1, Lonrf1,
Traj52, Rpl24, 1700113H08Rik, Pdcd11, Ccdc62, Gm10718, Gsta5, Kifc2, Myh2, Morn2, Isca1, P3h3, Aplnr, Zc3hc1, Usp34, Spred3, Wnt7a, Lrriq1, Esf1, Rnf34, Dcaf12l2, Thpo, Gm17304, Acp2, Eef1akmt4,
Pip5k1b, Asb3, Mtdh, Mtco2, Ackr3, Gm49342, Csrnp2, Trim65, Med12l, Mea1, Cgnl1, Zfp950, Sh3rf1, Poc5, Iws1, Gzmk, Ankef1, Slc4a4, Tmsb10, Dnajc13, Ube2l6, Gigyf1, Zc3h8, Slc26a8, Zfp626,
Scap, Dnajb11, Pdpk1, Cpne5, Lsm6, Csn3, Klk1, Mbd5, Ttll7, Tent4a, Psmg1, Klhl29, Rpl15, 4933428G20Rik, Trav13-2, Btnl4, Dmap1, Gm11992, Rgs7, Dlg4, Cep43, Sub1, Ovol2, Cyp20a1, Rnf26rt,
Raver1, Spmip2, Nol9, Usp2, Srsf10, Wdr89, Itln1, Rnf126, Myo9a, Dydc1, Calm2, Fbln2, Ednrb, Ftcd, Cat, Psmb9, Egfr, Mettl21e, Myh8, Gad2, Scarb2, Cdkal1, Ifnb1, Traj7, Aldh6a1,
Rflna, Gabra2, Gria4, Zfp935, Haus4, Pltp, Akap9, Cdk8, Zbtb46, Cwf19l2, Cblb, D630045J12Rik, Ppp2r5a, Tbx19, Zfp60, Kctd6, Ext2, Elovl5, Mns1, Txnrd2, Zfp51, Prr13, Ttll12, Mfsd6l, Gls2,
Hbegf, Ednra, Cd3d, Slc33a1, Efcab5, Rps24, Ceacam1, Sectm1a, Cds2, Serf2, Exosc10, Mex3d, Prrc2c, Sspn, Igf2bp2, Col25a1, Mybph, Slc38a12, Fkbp14, Aimp2, Agtpbp1, 3110070M22Rik, Iqch, Txndc16, Emilin1,
Copa, Thoc3, Mapk14, Smarca1, Sall2, Zfp971, Gm43738, Actr10, Cdkl1, Vav3, Gpd1, Fdxr, Rapsn, Marchf10, Depdc1b, Tph1, Bach1, Kbtbd3, Gm28036, Cyp2a22, Sppl2b, Krtap29-1, Tmem178, Chd8, Perp,
Pex12, Snhg11, Rspo4, Ip6k1, Rprd1b, Klk1b4, Mosmo, Tdrd12, Slc25a15, Suv39h1, Cyct, Capza2, Pierce2, Pla2g12b, Elf5, Cpz, Slc29a4, Mrps33, Ptges2, Boll, Mtx3, B3gnt9, B3gnt8, Nlrp2, Rhpn1,
Trp53i11, Set, Trappc8, Srgap2, Wdr19, Agtr1a, Gcm1, Slc22a4, Pcdhga9, Farp1, Rnf168, Rpain, Polk, Spock3, Shoc2, Stau1, Trim27, Lhx9, Prmt8, Oas2, Tunar, Exoc7, Chaf1b, Gpr21, Nfil3,
Gfod1, Samd8, Tfdp1, Mccc2, Ccl25, Ccdc125, Gins2, Herc2, Glcci1, Prkaca, Hexim1, Csnk1g1, Plin2, Glt1d1, Nefm, Pick1, Creb5, Naa38, Cenpl, Ace2, Pla2g1b, Olfm5, Pmaip1, Fam89b, Dicer1,
Ktn1, Ppp2r5c, Stk32b, Sox10, Rrm2b, Eif5a, Clta, Klc4, Glra1, Il10, Rgs22, Hkdc1, Rfpl4, Suz12, Htr2a, Clip2, Bbof1, Cdh12, Senp7, Cacna1b, Zfp236, Slc52a2, Marveld3, Cnpy3, Adh7,
Pkib, Lcn9, Orm1, Lmo7, Mff, Lrtm2, Zfp871, Spg7, Igkv6-13, Naa16, Wtap, Snx17, Rgs17, Ttc17, Nup58, Dyrk2, Fabp9, Nfyb, Map6, Zfp958, Zfp874a, Coxfa4, Tmem42, Capn1, 4933427D14Rik,
Kcnmb4, Dguok, Ret, Leng9, Acad11, Srgap3, Zfp273, Shc2, Calm3, Pla2g10, Col3a1, Hspg2, Zscan2, Hoxb6, Nrgn, St8sia3, Etfdh, Myh14, Camsap2, Gnaz, Deaf1, St6galnac3, Ucn3, Srr, Lima1,
Mpzl1, 1700056E22Rik, Vat1, Upf1, Nynrin, Serpine2, Morf4l1, Ghrh, Crybg3, Bik, Hapln4, Tmem121b, Rbm41, Madcam1, Naxd, Ddx1, Dbnl, P2ry1, Samd15, Actg2, Smap2, Rbm25, Prkar1a, Creg1, Mlxipl,
Tmem217b, Kyat3, Ppp1r3g, Rnf41, Mcee, Bcas3, Phox2a, Cables2, Pcgf3, Ppcs, Ctnnbl1, Trpm2, Ppt2, Inpp5d, Sec16a, Kcns1, Zfp426, Isyna1, Tfe3, Ehbp1, Zmat4, Vill, Cnppd1, Agap2, Ptprn,
Ppia, Ppp3ca, Pard3, Togaram1, Vezt, Ifngr2, Snrpc, Sec61b, Ift57, Sox5, Sel1l3, Gsg1, Prdm8, Chchd6, Vps4a, Fat1, Gbp6, Cacna1a, Rab33a, Emc7, Ube2q2l, Cyfip2, Saxo2, Rcan1, Fmo6,
Srsf12, Lypd1, Slc7a6, Gm12253, Hsph1, Tbce, Pipox, Dyrk1a, Cnnm2, Fbxo22, Mkrn2, Aox1, Gm10941, Ugt2b34, Fam174a, Angel2, Dnlz, Bora, Laptm4b, Lpo, Myd88, Enah, Rdh10, Stard5, Edaradd,
Pnpt1, Rps29, Ccnd3, Smad2, Fkbp1a, Mical1, C1qtnf2, Gckr, Prxl2a, Vamp8, Rfc2, Igsf3, Limd2, Pbld2, Pcdhga5, Ngrn, Tnks, Cfap69, Sh3bp4, Slc25a12, Vps33b, Irag1, Apoc1, Mvp, Exosc1,
Oacyl, Zfp608, Gm11541, Leg1, Polr3gl, Gpr180, Lsm1, Vps16, Nkiras1, Tusc1, Psg16, Tmem138, Pura, A630095N17Rik, Ptf1a, Idh3g, Eri2, Dcpp2, Ltbp2, Eaf2, Nrap, H2ac1, Lemd2, Gbp4, Cyfip1,
Jcad, 4930544D05Rik, Rpp40, Agk, Utp3, Ttf1, Snrnp35, Sp2, Ssr4, Msto1, Trav9d-1, Sod1, Bbx, Gm28557, Psmd11, Zfp708, Ticam1, Dpysl2, Ykt6, Ggnbp2, Nrn1, Atp2b2, Zscan21, Zfp938, Per3,
Piwil1, Cd300ld, Rab44, Zmat1, Drd5, Atf5, Micall2, Or51e1, Cap1, Peg12, Rnase4, Pik3r2, Zfp106, Scn3a, Scaf4, Ikbip, Prkab2, Lrat, Sh3gl1, Efcc1, Abhd6, Cd69, Lpl, Elof1, Nalf2,
Cstf2t, Ppie, Rlf, Clptm1, Zfyve28, Rasgef1b, Apex1, Tars1, Gpr137c, Txndc12, Msmo1, Cenpq, Aard, Arl1, Tmc7, Zer1, Flywch2, Hdac1, Tasor, Tbpl1, Jmy, Pisd, Gtf2e2, Crocc, Rbm12,
Pnma8b, Samd10, Rybp, Cd151, Thumpd1, Amhr2, Ccdc18, Acaca, Il3ra, Gabrb2, Gemin2, Phkb, Tmem45a2, Allc, Srbd1, Kcnh2, Gltd3, Pcolce, Igkv1-35, Dxo, Ifrd2, Snx27, Rbpms2, Mcf2l, Jup,
Mc1r, Mest, Zfand2a, Snapin, Tfcp2l1, Ssr1, Pkd2, Slc7a10, Elapor2, Trim52, Sec23b, Urod, Phyhd1, Ipo7, Kif13b, Cdx2, Eif1ad7, Plk2, Hmgn3, Pxk, Or10j27, Zc3h7a, Rxra, Yipf5, Zfp951,
Nppc, Mettl15, Grpel1, Dus1l, Cdcp1, Pnkd, Scrn2, Ntmt1, Sycp2l, Tada2a, Pde4a, Nptx1, Tm6sf1, Cd1d1, Dnajc1, Fhit, Itpripl2, Cebpa, Trim7, Ddr2, Rps13, Zfp688, Vgll1, Espnl, 6430550D23Rik,
Tinf2, Zfp101, Tuba3a, Ect2l, Fnip2, Zfp655, Mmp24, Pitrm1, 2200002J24Rik, Spmip10, Xrcc3, Trmt1l, Rack1, Shisal2a, Atp10a, Nrbp2, Map3k5, Mettl25, Alg6, Nkx6-3, Il34, Gpld1, Psap, H2ac18, Gas6,
Pde6d, Fubp1, Trappc10, Rundc3b, Atp5f1a, Cope, Cyp46a1, Meioc, Dnajc17, Tmem60, Golt1b, Kirrel2, Bmp8a, Kcnt1, Crispld2, Adamtsl1, Zfp575, Slfn4, Tmem106b, Dnajc18, Rrp15, Clcn2, Maea, Srp14, St18,
Fnbp4, Akr1c19, Ryr2, Smcr8, Babam1, Filip1, Hoxa2, Ruvbl1, Hells, Tmem214, Cnbd2, Arfip1, Trrap, Grcc10, Gtf2a2, Ube2z, Hp1bp3, Stk17b, 2210418O10Rik, Sfn, Trip11, AW551984, Sdcbp, Gm26920, Arap1,
Mtch2, Hmg20b, Zfp974, C5ar1, Kctd17, Ache, Atp6ap2, Wdr13, Gm28539, Ccdc190, Gfod2, Lrwd1, Spag6, Or10ab5, Abhd11, Gatad2b, Shank1, Zfp707, Rasal3, Pan3, Xndc1, Hace1, Dpy19l4, Adck5, Tppp3,
Hmcn2, Coxfa4l3, Spmip6, Aip, Hcls1, Mctp1, Ephb3, Zfp804b, Suclg2, Ppp1r9a, Mdfi, Sertad3, Ndufa8, Dsn1, Sptbn2, Phactr3, Rln1, Sfi1, Cracr2a, Sptbn4, Mep1a, Washc2, Ube2v2, Ttc9b, Tspan13,
Uso1, Sgtb, Nenf, Itga11, Zdbf2, Zfp276, Rbm48, Arf5, Plxna1, Plekha8, Ccdc17, Glt28d2, Zfp518a, Sdr16c6, Atp10b, Gm21969, Btc, Kit, Dop1a, Ly6m, Cdh7, Map3k6, Hax1, Pde1b, Polh,
H2ac25, Spata17, Sgf29, Mterf4, Trps1, Serpinb9b, Ephb4, Strip1, Trim63, Lrrn4cl, Exosc4, Ep300, Dab2ip, Slc67a2, Yes1, Mgl2, Grin2d, Blcap, Cibar2, Syce3, Ero1b, Sema6a, Cpt2, Lars1, Tsku,
Krt75, Tgif2, Zfr, Eny2, Pcdh12, Spc25, Ints9, Tenm3, Fbxo41, Slk, Hyls1, Alg10, Golph3, Cldn14, Zp3, Cers4, Atp5pb, Cyp19a1, Gch1, Intu, Or10ak9, Abtb3, Cenpp, Afp, Trim71,
Fam114a2, Atp9b, Fam117a, Glrx5, Dlgap5, Kctd7, Yif1b, Slc5a10, Nsrp1, Alkbh3, Glod4, Calb2, Apba1, Gm128, Ccnb2, Chst3, Zfp646, Usp8, Ankrd16, Gm2381, Srebf1, Tshz2, Zfp160, Hpgds, Lzts1,
Nsd2, Eif2b5, Cog7, Lypd8, Dcun1d4, Mrpl39, Rgp1, Rhod, Clcnka, Gm20715, Ccdc86, Ackr4, Nacad, Top3b, Kcnk12, Acrbp, Col4a2, Rpl22l1, Nphs2, Fsd1l, Glis2, Moxd1, Efcab15, Cimip2a, Lysmd3,
Zkscan5, Dclre1c, Dck, Klf2, Rxfp4, Fkbp10, Or10v9, Wipf3, Sfxn3, Trbv31, F2rl2, AI606181, Polr2e, Rgcc, Taf4b, Stk10, Pcdh15, 6330409D20Rik, Mroh2a, Zfp984, Slc30a5, Tnfsf13, Ighv1-69, Isl2, Ndufaf3,
Igdcc3, Fkbp4, Cnksr1, Decr1, Tmem14c, E130208F15Rik, Rpl5, Rap1gds1, Zfp964, Nsmaf, Foxb2, Atxn7l1, Scyl1, Pigc, Plec, Uba1, Mrpl27, Tm7sf3, Atg14, Rusf1, Sgcg, Fermt1, Jazf1, Paqr9, Ak8,
Mcts2, Cobl, Gga3, Usp49, Naalad2, Arhgef38, Cdc25a, Rtkn2, Mgst2, Mgat4a, Sulf1, Tmc2, Htr1a, Guk1, Smarcd3, Garnl3, Tbccd1, Cyth1, Dnaaf19, Brwd1, Plcg1, Ppp1r8, Zwilch, Zfp341, 4930474N05Rik,
Rhot2, Kat5, 9230106D20Rik, Vrk3, Lbhd1, Axl, Prkra, Mr1, Zfp976, Catip, Sox7, Grhl2, Trmt10b, Btk, Ubqln1, Vhl, Gosr1, Zfp322a, Zfp882, Pigk, Nat8f4, Usp4, Hey2, Wsb2, Slc39a1,
Mdn1, Fkbp15, Cox5b-ps, Mpc1, Sel1l2, Efna5, Apobec1, Slain2, Kcmf1, Lbh, Itgb5, Adad1, Klk8, Sdha, Atp8a1, Pxdc1, Atad3a, Clk4, Cryaa, Arsi, Dhx58, Ufl1, Ncoa4, Nkx6-1, Tbp,
Brme1, Myo1h, Bbs7, Me1, Ago2, Pdp1, Mlst8, Ccno, Ezh2, Hepacam2, Itsn1, Phf23, Gm15517, Zfp46, Slco1a5, Mars1, Golim4, Uqcr11, Timp2, Insig1, Reln, Grk3, Ppih, Nuak1, Nxn,
Or10ak11, Hapln1, Actc1, Trf, Samd13, Lin28a, Adam23, Fbxl16, Rps7, Ctu1, Igfbp4, 1700122O11Rik, Scn9a, Frs3, Grm3, Slc25a30, Mtrf1l, Telo2, Stk3, Mcc, Snrnp40, Cdk16, Akip1, 2310022A10Rik, Ccl6,
Lta4h, Setd7, Shisa7, Lnpep, Gm14325, Zfp532, Pdia6, Larp6, Cdkn2aip, Izumo1r, Caskin1, Rgs19, Rbak, Cabp5, Kif14, Med26, Ptpn9, Ttc28, Nox4, Lsm5, Gnai2, Tfdp2, Dcaf15, Psma5, Otop2,
Gm17581, Bhlhe41, Rps6ka5, Urad, Kif4, Lhx1, Cmklr1, Primpol, Zpbp, Dhx34, Ireb2, Phpt1, Mybpc1, Iah1, Snrpd3, N4bp2l1, Insr, Slc2a4, Inhbb, Sh2d6, H13, Eif4e, Zeb1, Pcnx4, Rfx3,
Hikeshi, Zfp777, Appbp2, Rb1, Fbxo45, Pcdha1, Hepacam, Pogk, Mpp4, Haus3, Rnf149, Sec24c, Gm13889, Ell2, Zcchc2, Oc90, Nelfb, Gdf3, Ndfip2, Cdhr4, Ttll1, Zbtb44, Iqcc, Fam171a1, Pygb,
Kl, Pik3r4, Zbtb8b, Il20rb, Anxa2, Arf6, Tpst2, Zfp1005, Cmya5, Nlrc5, Fam229b, Gaa, Bcl2l1, Chl1, Dnajb4, Triobp, Ano10, Galk2, Wasl, Fkbp3, Zkscan1, Cul5, Apc, Pmepa1, Mid1,
Pofut1, Dhx57, Zkscan7, Atp1a4, Zfp692, Abcf1, Mdk, Mmp23, Eno1, Slc38a8, Or8b12, Plod2, Tsc22d4, Bri3, Rdx, H2-Oa, P4hb, Gria3, Atp6v0b, Triqk, Ccdc85b, Syce1, Nup214, Rcc2, Ptbp3,
Adam9, Itgam, Afg1l, Plch1, Slc17a8, Cacna1c, Deup1, Tbcel, L2hgdh, Thsd7a, Zfp536, Aunip, Notum, Tmem131, Slx1b, Cpne1, Dynlt5, Slpi, Cyb5b, 2810408A11Rik, Ctnnd2, L1cam, Hoxc4, Prr35, Epha3,
Cdc50a, Tsr3, Bhlha15, Rbm22, Ap2b1, Mpped1, Ccdc107, Ndufb10, Ubap2l, Pdcd4, Simc1, Adamts8, Ap2s1, Tarbp1, 1600014C23Rik, Dctn3, Dusp3, Csmd2, Tor3a, Nfkbib, Endog, Pik3ca, Scml4, Ubb, Armh4,
Rnf40, Ccser1, Hnrnph3, Parp16, Ptcd3, Krt87, Teddm2, Nop58, Camk1, Tspyl3, Traj44, Rbm15b, Arhgef1, Bri3bp, Mrpl54, Itpk1, Bloc1s3, Ppp3cb, Strn4, Slc2a7, Cfap53, Eef1g, Hspd1, Cfap144, Otol1,
Foxn2, Ica1l, Hsd11b2, Alms1, Tbc1d20, Rassf8, Clxn, Mmp19, Arv1, Ca3, Tbc1d24, Hagh, Grid2ip, Akt3, Cntn2, Rab4b, Gmfb, Poln, Hjurp, Ptprm, Itpka, Ppm1h, Pdcl3, Ralgps1, Ehmt2,
Gas2l3, Fam32a, Gabrg3, Dedd2, Pde6b, Gid8, Vamp2, Taf6l, Gpr20, Psmd14, Gm5901, Vac14, Zfp606, Krtap10-34, Ormdl3, Irx5, Echdc2, Prnp, Brf1, Gtf2i, Zmynd10, Mast4, Tbl3, Atxn1, Nipal1,
Lmln, Nap1l1, Phf5a, Hoxb2, Pfkm, Tmem252, Spats2, Rskr, Ticrr, Prkar1b, Zfp985, Dnm1, Dusp11, Csrp1, Zfp992, Usp48, Rps23, Trafd1, Tuba1a, Tox2, Ccdc117, Gtf3c1, Lpp, Cbs, Il17f,
Ctsw, Paf1, Rev3l, Epb41l2, Galnt13, Fbrsl1, Tma16, Exo5, 2410137M14Rik, Bcl2l12, Snx18, Kmt5a, Dbil5, Slc25a4, Ovol3, Ap3m2, Huwe1, Etl4, Cib4, Cc2d1b, Sccpdh, Cdk2ap2, Tomm5, Arb2a, Pms1,
Mitd1, Ubap1, Gpsm2, Mycbp, 9530068E07Rik, Rhpn2, Mesd, Tmem108, Zfp473, Rnf122, Atp7a, Wdr11, Pik3ap1, Rab29, Ccdc7b, Cit, Cpap, Odaph, Afap1l1, Adgrl3, Foxa2, Cnih2, Rpia, Wipi2, Gatd1,
Cyp2t4, Nfatc2, Ighv1-71, Ier3ip1, Wdhd1, Phf24, Ptpn21, Antxr1, Siglec15, Tgif1, Taf4, Or6k6, Hmmr, Serpine3, Bcap31, Supt7l, Robo2, Kcnh7, Efhc1, Saysd1, Ppp1cb, Smarcad1, Vdac2, Smim3, Wdr77,
Raver2, Rdm1, Lmbr1, Nfe2l3, Rce1, Tnr, Smu1, Ccdc134, Dram2, Mrpl14, Uqcr10, Wdr26, Pde8a, Cul9, Ccnd2, Defb21, Echs1, Rpl8, Slc40a1, Cul1, H2-T25, Ablim1, Frmd8, Paqr3, Pde5a,
Gtf2f1, Ap1s1, Sik3, Bglap3, Lypd5, Cdyl2, Nox1, Zmynd8, Liat1, Tmcc3, Abtb2, Rnf169, Eftud2, Cyhr1, Peli1, Stat5b, Dexi, Gal3st2, Scrg1, Zfp808, Kdm3b, Grin3a, Smg6, Ca9, Coro7,
Npc2, Atp6v1h, Gm94, Zp1, Ppp4r4, Klf3, Soat1, Hbq1b, Ewsr1, Engase, Sema7a, Ehf, Dbf4, Cyp2j13, Nt5c3b, Dnai2, Slc16a6, Fgfr3, Med1, Mob2, Prob1, Syt5, Odad3, Tpcn2, Gdpd5,
Pex11a, Mpp7, Vav2, Tmem52, Zfp758, Pgghg, Txnl4a, Clhc1, Cd6, Cep44, Mrpl41, Pjvk, Zmpste24, Tmem154, Trbj1-7, Cep57l1, Zscan25, Nlgn2, Cbln1, Mfsd11, Ppil1, Htr6, Proser3, Cldn7, Fam107b,
Ins1, Hoxc11, Tbc1d17, Ca7, Dyrk3, Rgl1, D930048N14Rik, Gxylt2, Exosc9, Hmgn1, Tbc1d4, Fzd3, Gadl1, Cacnb1, Macf1, Myo10, Cox15, Abl1, Fn1, Pctp, Adgrb2, Phlda1, Emp3, Fgf14, Esrrg,
Btnl9, Bax, Rbm17, Ccnb1, Kifc5b, Snap29, Srsf1, Tmem263, Mrps18c, Nrxn1, Baz1b, Fam161b, Cyp2c23, Heca, Il1r2, Zfp120, Nccrp1, Ralgps2, Casc3, Wfdc3, Nmnat2, Naca, Tmem101, Sit1, Dhx37,
Cox6a1, Ing1, Jdp2, Alg1, Ube2j2, Slc25a3, Actr2, Ago1, Ankra2, Alkbh5, Tmem205, C1qtnf1, Rasl11b, Rere, Slco3a1, Slc7a6os, Carnmt1, Mrgpra3, Gm37389, Nop53, Dnajb3, Rtca, Spic, Unc93b1, Naip6,
Tnfaip8l3, Hltf, Lekr1, Bub1, Hba-x, Irak3, Thoc2, Nufip1, CK137956, Mageb3, H60b, Hnrnpm, Golga3, Tmem267, Pin1rt1, Cnot9, Svep1, Slc47a2, Ap1g1, Hand1, Iars2, Ctxn1, Slc1a4, Adrb2, Lman1,
Zbtb32, Aktip, Syt14, Mbnl2, Cr2, Gtpbp4, Ubtd1, Cep63, Pnpla8, Il10rb, Kif17, Rffl, Cyria, Iqcm, Pou2af3, Kmt5c, Miga1, Srrt, Lrpap1, Prss42, Nt5dc3, Nus1, Ints4, Tigd3, Znhit6,
Fxyd3, Gba1, Sult4a1, Ccser2, Cel, Psat1, Prdm16, Dffa, Ptpn6, Eaf1, Rps15, Ddost, Lrp1b, Rgmb, Tlk1, Nptx2, Hacl1, Dnah9, Spi1, Gse1, Mocs1, Prph, Sufu, Cd3g, Katnb1,
Lancl2, N4bp1, Derl3, Pld5, Ube2m, Fbxl19, Gm3327, C130073F10Rik, Patl1, Orc2, Fzd6, Enkur, Lmtk3, Hnrnpl, Kcnj8, Ripply3, Krt6b, Ash1l, Ubl7, Tgfbr2, Fxn, Pcnx2, Fbxo16, Ankar, Ppcdc,
Ankrd69, Zmym4, Vgf, BC049762, Eml4, Tdrkh, Nsd3, Polr3f, Chchd7, Nit1, Mxd1, Srsf3, Ndel1, Crabp1, Rp2, Slc10a6, Lrch3, Tshz3, Kifc1, Fancc, Kcnk2, Gdf15, Ezhip, Trarg1, Pou4f3,
4921517D22Rik, Pip4k2b, Pwp2, Syce2, Sin3a, Rnf144b, Slc18a3, Cldn2, Mrpl55, Get3, Prl3b1, Epb41, Top6bl, Il31, Mterf3, Fam184a, Tmem63c, Inppl1, Rpap3, Trappc5, Tmem143, Tubb3, Cdk5r1, Trdj2, Adcy3,
Usp40, Aire, Blvra, Dux, Tmem198b, LTO1, Neto1, Tsen34, Arhgef16, Jtb, Krt17, Mettl21a, Hdhd5, Gm16181, Cyp1b1, Mif4gd, Slc25a21, Tbc1d22b, Meaf6, Nr1h3, Tmed7, Steap2, Zfp696, Abhd18, Axdnd1,
Gnpda1, Ints6, Nfe2l1, Dnmt1, Slc2a9, Mmp21, Celf2, Mthfs, Nobox, Zfp712, Cfap45, Tbc1d10c, Prokr1, Kpna4, Ube3a, Elf1, Eif1, Efl1, Gcsam, Elmod2, Clec2h, Ogfr, Iqck, Zfp207, Gm3248,
Mia3, Tgfa, Raf1, Gcfc2, Rfwd3, Zw10, Tmem9b, Lrrc15, Pik3c3, Rgs7bp, Tcof1, Bahd1, Rpp38, Pla2g4a, Slc25a45, Sec11c, Or6b2b, Afg2a, Sh2b1, Frem1, Nop10, Fbxo30, Arhgef3, Arhgef12, Spag17,
Pcdhga2, Nod2, Rnf32, Zmynd12, Efemp2, Ulk1, Mms19, Med12, Naa11, Mixl1, Gm20695, Fam78a, Rbm4, Ddx17, Zswim9, Otud5, Or8k22, Hist1h2ap, Rnf111, Cdc7, Fmo1, Phf14, Slc25a1, Dennd6a, Rit1,
Sacm1l, Kif20b, Cct8, Nmb, Efcab9, Eif3l, Nsun5, Rad23b, Cenpt, Cks2, Hnrnpul1, Inip, Neil3, Popdc3, Bbs10, Bcar3, Rpl35, Sbspon, Ifna6, Tgm7, Fgfr2, Rasef, Prkar2a, Wdr4, Smap1,
Nmbr, Adck1, Zc3h18, Pla2g4b, Zfp867, Arhgef40, Gbp5, Mrrf, Col1a2, Ankrd35, Kank2, Pck2, Jak3, Bola1, Ldhd, Tnni3k, Dok2, Wdr1, Jarid2, Ptch1, Nckap1, Akr1b10, Il10ra, Sp1, Tm6sf2
